Late acute graft versus host disease
Homo sapiens, Enrichr library Rare Diseases AutoRIF Gene Lists

Set type: genes associated with a disease
Resource: https://amp.pharm.mssm.edu/geneshot/

Genes (94):
ABO, ACE, AHR, ALB, APC, APCS, AREG, BAD, BCR, BID, BMF, CARS1, CAST, CCK, CCR5, CD14, CD19, CD27, CD33, CD34, CD38, CD4, CD46, CD5, CD52,
CD6, CD69, CEACAM1, CR1, CR2, CRP, CX3CL1, CX3CR1, CXCL10, CXCL11, CXCL9, CXCR6, DCLRE1C, DHODH, DLD, EFS, EGF, EGFR, FAS, FOXP3, GALE, GAN, GAST, GZMB, HCST,
HLA-A, HLA-B, HLA-DRB1, HLA-G, HP, ICAM1, IL10, IL11, IL17A, IL17C, IL17RC, IL18, KY, LUM, MADCAM1, MAG, MAL, MSC, MSN, MTHFR, MTOR, MUC16, NMS, NODAL, NRM,
PAH, PAM, PDC, PLN, PTS, RAG1, RAG2, RAN, RELA, REN, SCD, SCT, SRC, SRL, STAT3, TNC, TNF, TPO, UBC
